WAY-602759
Homo sapiens, Probes & Drugs

Targets (4):
- HTT (huntingtin): biochemical pActivity 4.45
- KMT2A (lysine methyltransferase 2A): biochemical pActivity 5.5
- MAPT (microtubule associated protein tau): biochemical pActivity 4.92
- MEN1 (menin 1): biochemical pActivity 5.5
